Set: Cardiac muscle contraction
Species: Mus musculus
Database: Enrichr library KEGG 2019 Mouse
Set type: genes taking part in a curated pathway
Resource: https://www.kegg.jp/

Genes (78):
Ryr2, Tpm3, Uqcrc1, Atp1a1, Cox8c, Atp1a2, Cox6a1, Tpm1, Cacnb2, Myh6, Cacna1c, Cox5a, Cacng1, Cacng3, Atp1b3, Cox6b1, Cacna2d4, Tnnc1, Cox6a2, Uqcr11, Cox7a1, Cox6b2, Cacng5, Cyc1, Atp1b2,
Cacng6, Uqcrh, Tnnt2, Myl4, Cacna1d, Cox7c, Cox4i2, Cacna2d1, Cacng8, Atp1a4, Myh7, Cacng2, Uqcr10, Cox5b, Cacnb4, Slc9a1, Cox7b2, Cox7a2, Cacnb1, Atp2a2, Myl3, Actc1, mt-Cytb, Tpm4, Cacna1f,
Fxyd2, Cacna2d2, Cox8b, Tnni3, Slc9a6, Cox7a2l, Cacna1s, Cox8a, Cacnb3, Myl2, Atp1a3, Atp1b1, Uqcrb, mt-Co1, mt-Co3, mt-Co2, Cox7b, Tpm2, Cacng7, Cacna2d3, Uqcrfs1, Uqcrq, Cacng4, Slc8a1, Atp1b4,
Uqcrc2, Cox6c, Cox4i1
